# HP_BONE_MARROW_HYPOCELLULARITY

Organism: Homo sapiens
Source: MSigDB 2026.2.Hs, Human Phenotype Ontology

Bone marrow hypocellularity. A reduced number of hematopoietic cells present in the bone marrow relative to marrow fat. [https://orcid.org/0000-0002-0736-9199, https://orcid.org/0000-0002-7744-1790]

Members (78):
MDM4, SMARCAL1, VPS33A, RAD51, ZCCHC8, RPL26, ADH5, CTC1, TINF2, EFL1, DDX41, WAS, TET2, ERCC6L2, BRIP1, THPO, ERCC4, MAD2L2, FLI1, COPZ1, GATA2, TYMS, FANCF, CASP10, TLR8,
FLT3LG, RPS14, EXOC3L2, SLC30A7, FANCC, PDCD1, SBDS, PRF1, ADA2, TGFB1, UBE2T, DNAJC21, TBXAS1, SAMD9, NHEJ1, BRCA2, CLPB, IVD, PARN, DKC1, FANCL, TERT, RPA1, NOP10, SRP72,
NPM1, USB1, STN1, NBN, AK2, NHP2, MYSM1, FASLG, WRAP53, GALE, IKZF2, GATA1, LBR, RTEL1, ACD, PGM3, FANCI, WDR19, DCLRE1B, SF3B1, CA2, FAS, CLCN7, RPL17, FANCD2,
TERC, GNAS, IFNG

Exact source: HP:0005528
